Gene group: Mitochondrial respirasome assembly factors (MCR-AF)
Species: Drosophila melanogaster
Database: FlyBase gene groups
Identifier: FBgg0002036
Parent terms: subgroup of Mitochondrial respiratory chain complex assembly factors (MC-AF)

Members (4):
CG17734, CG12107, CG11825, CG9921
